HLH domain binding
Sus scrofa, Gene Ontology annotations

Binding to a Helix Loop Helix domain, a domain of 40-50 residues that occurs in specific DNA-binding proteins that act as transcription factors. The domain is formed of two amphipathic helices joined by a variable length linker region that can form a loop and it mediates protein dimerization.

Identifier: GO:0043398
Parent terms: is a protein domain specific binding
Aspect: molecular function
Evidence codes: IEA electronic annotation

Genes annotated directly (1):
- HES1 (hes family bHLH transcription factor 1): enables, IEA
